Organism: Caenorhabditis elegans
Source: Gene Ontology annotations
Aspect: cellular component
Evidence codes: EXP inferred from experiment; IBA biological aspect of ancestor; IDA direct assay; IEA electronic annotation

Genes annotated directly (12):
- dgn-1 (Dystroglycan 1): located in, IDA PMID:16611689
- mig-14 (Protein wntless homolog): located in, EXP PMID:26115433; IEA
- hmit-1.2 (Proton myo-inositol cotransporter hmit-1.2): located in, IDA PMID:21679696
- let-23 (Receptor tyrosine-protein kinase let-23;receptor protein-tyrosine kinase): is active in, IBA
- pat-12 (Protein pat-12): located in, EXP PMID:21130760; IEA
- pat-3 (Integrin beta pat-3): located in, IEA
- cpna-1 (Copine family protein 1): located in, EXP PMID:23283987; IEA
- pat-4 (Integrin-linked protein kinase homolog pat-4): located in, EXP PMID:12015115; IDA (part of striated muscle tissue; part of body wall) PMID:17662976; IEA
- gtl-2 (LSDAT_euk domain-containing protein): located in, IDA PMID:20221407
- unc-97 (LIM domain-containing protein unc-97): located in, IDA PMID:17662976
- pat-6 (Paralyzed arrest at two-fold protein 6): located in, IDA (part of striated muscle tissue; part of body wall) PMID:17662976
- unc-115 (Actin-binding lim zn-finger protein limatin involved in axon guidance): located in, IDA (part of anchor cell) PMID:24553288

Further genes annotated to more specific terms (48):
- abts-2 (Bicarbonate transporter-like transmembrane domain-containing protein)
- abts-3 (Bicarbonate transporter-like transmembrane domain-containing protein)
- alx-1 (Apoptosis-linked gene 2-interacting protein X 1)
- aqp-1 (Aquaporin)
- aqp-2 (Aquaporin-9)
- aqp-3 (Aquaporin-3)
- aqp-7 (Aquaporin-9)
- aqp-8 (Aquaporin-9)
- arf-6 (ADP-ribosylation factor 6)
- cdf-1 (Cation diffusion facilitator family protein 1;Zinc transporter 1)
- cdh-3 (Cadherin-3)
- cnnm-1 (Metal transporter cnnm-1)
- cnnm-3 (Metal transporter cnnm-3)
- cnt-1 (ANK_REP_REGION domain-containing protein;Arf-GAP with coiled-coil, ANK repeat and PH domain-containing protein 2;Truncated cnt-1)
- dsc-4 (Microsomal triglyceride transfer protein homolog)
- egl-19 (Voltage-dependent L-type calcium channel subunit alpha)
- F21G4.1 (Solute carrier organic anion transporter family member)
- F47E1.2 (Solute carrier organic anion transporter family member)
- F47E1.4 (Solute carrier organic anion transporter family member)
- F53B1.8 (Solute carrier organic anion transporter family member)
- fdgt-1 (Facilitated glucose transporter protein 1)
- frm-2 (Moesin/ezrin/radixin homolog 1)
- itx-1 (InTestinal NeureXin-like)
- K02G10.5 (Solute carrier organic anion transporter family member)
- kqt-3 (Potassium voltage-gated channel subfamily KQT member 1)
- let-413 (PDZ domain-containing protein;Protein Scribble homolog let-413)
- lgl-1 (Lethal giant larvae homologue 2 domain-containing protein)
- lin-18 (Inactive tyrosine-protein kinase RYK)
- lin-7 (Protein lin-7 homolog)
- mrp-5 (Multidrug resistance-associated protein 5)
- num-1 (Numb-related protein 1;PID domain-containing protein)
- orai-1 (Protein orai)
- pbo-4 (Na(+)/H(+) exchanger protein 7)
- slc-17.1 (Sialin)
- slcf-1 (MFS domain-containing protein)
- sulp-2 (STAS domain-containing protein)
- sulp-8 (STAS domain-containing protein)
- sup-17 (Disintegrin and metalloproteinase domain-containing protein 10 homolog)
- tat-1 (Phospholipid-transporting ATPase tat-1)
- toca-1 (Transducer of Cdc42-dependent actin assembly protein 1 homolog)
- tsp-14 (Tetraspanin-14)
- tsp-21 (Tetraspanin-21)
- unc-2 (Voltage-dependent calcium channel type A subunit alpha-1)
- unc-64 (Syntaxin-1A homolog)
- vang-1 (Vang-like protein)
- Y32F6B.1 (Solute carrier organic anion transporter family member)
- Y70G10A.3 (Solute carrier organic anion transporter family member)
- zmp-1 (Matrix metalloproteinase-A)

GO term: basal plasma membrane
The region of the plasma membrane located at the basal end of the cell. Often used in reference to animal polarized epithelial membranes, where the basal membrane is the part attached to the extracellular matrix, or in plant cells, where the basal membrane is defined with respect to the zygotic axis.
Identifier: GO:0009925
Parent terms: is a plasma membrane region; part of basal part of cell
Child terms with annotated genes: basolateral plasma membrane (51)
